# Elevated urinary homovanillic acid

Organism: Homo sapiens
Source: Human Phenotype Ontology gene annotations

An increased concentration of homovanillic acid in the urine.

Genes with this phenotype in their diseases (8):
- ALK (ALK receptor tyrosine kinase): Neuroblastoma (ORPHA:635, occasional)
- HACE1 (HECT domain and ankyrin repeat containing E3 ubiquitin protein ligase 1): Neuroblastoma (ORPHA:635, occasional)
- KIF1B (kinesin family member 1B): neuroblastoma, susceptibility to, 1 (OMIM:256700)
- LIN28B (lin-28 RNA binding posttranscriptional regulator B): Neuroblastoma (ORPHA:635, occasional)
- LMO1 (LIM domain only 1): Neuroblastoma (ORPHA:635, occasional)
- MYCN (MYCN proto-oncogene, bHLH transcription factor): Neuroblastoma (ORPHA:635, occasional)
- PHOX2B (paired like homeobox 2B): Neuroblastoma (ORPHA:635, occasional)
- SLC18A2 (solute carrier family 18 member A2): brain dopamine-serotonin vesicular transport disease (OMIM:618049, 1/1)

Identifier: HP:0011977
Parent terms: is a Elevated urinary carboxylic acid
